negative regulation of glomerular filtration
Mus musculus, Gene Ontology annotations

Any process that stops, prevents, or reduces the frequency, rate or extent of glomerular filtration. Glomerular filtration is the process whereby blood is filtered by the glomerulus into the renal tubule.

Identifier: GO:0003105
Parent terms: is a regulation of glomerular filtration; is a negative regulation of multicellular organismal process
Regulates: negatively regulates glomerular filtration
Child terms with annotated genes: negative regulation of glomerular filtration by angiotensin (1)
Aspect: biological process
Evidence codes: IEA electronic annotation; ISO sequence orthology; ISS sequence or structural similarity

Genes annotated directly (5):
- F2r (coagulation factor II thrombin receptor): involved in, ISS; ISO
- Gja5 (gap junction protein, alpha 5): involved in, ISO; IEA
- Ptpro (protein tyrosine phosphatase receptor type O): involved in, ISO; IEA
- Uts2 (urotensin 2): involved in, ISO; IEA
- Uts2r (urotensin 2 receptor): involved in, ISO

Further genes annotated to more specific terms (1):
Cyba
